# TTT Hsp90 cochaperone complex

Organism: Xenopus laevis
Source: Gene Ontology annotations
Aspect: cellular component
Evidence codes: IEA electronic annotation

A Hsp90 cochaperone complex acting as an adapter between Hps90 and its substrates, members of the PIKK kinase family.

Genes annotated directly (1):
- tti2.L (TELO2 interacting protein 2 L homeolog): part of, IEA

Identifier: GO:0110078
Synonyms: Tel2-Tti1-Tti2; TELO2-TTI1-TTI2; Triple T complex; TTT complex
Parent terms: is a protein-containing complex
